Set: PMC2662567__F2
Species: Homo sapiens
Database: Harmonizome dataset PFOCR Pathway Figure Associations 2024
Description: Genetic and neurobiologic compass points toward common signaling dysfunctions in autism spectrum disorders (Pathway Figure Optical Character Recognition, )
Study: PMC2662567
Link: https://pfocr.wikipathways.org/figures/PMC2662567__F2.html
Set type: pathway
Association: protein-pathway associations extracted from figures in published literature
Measurement: association by literature curation

Genes (8):
NF1, CD44, PLG, PLAUR, HGF, RHEB, SERPINE1, MTOR
